LODIPERONE
Homo sapiens, Probes & Drugs

Targets (5):
- DRD3 (dopamine receptor D3): biochemical pActivity 7.17
- DRD1 (dopamine receptor D1): biochemical pActivity 7.17
- DRD4 (dopamine receptor D4): biochemical pActivity 7.17
- DRD5 (dopamine receptor D5): biochemical pActivity 7.17
- DRD2 (dopamine receptor D2): biochemical pActivity 7.17
